Organism: Homo sapiens
Source: miEAA, miRPathDB GO Biological process mature

microRNAs (5):
hsa-miR-133b, hsa-miR-490-5p, hsa-miR-548aa, hsa-miR-548ap-3p, hsa-miR-548t-3p

microRNA set: neuron recognition
